quorum sensing
Candida tropicalis MYA-3404, Gene Ontology annotations

The cell-cell signaling process in which single-celled organisms carry out coordinated responses by monitoring their own population density, and often also that of other microbes, by producing small, diffusible, signal molecules, detecting the concentration of these molecules, and triggering a signal transduction pathway when a certain threshold is reached. Quorum sensing can occur amongst microbial communities in the environment or within host organisms.

Identifier: GO:0009372
Synonyms: quorum sensing system
Parent terms: is a cell-cell signaling; is a detection of cell density
Aspect: biological process
Evidence codes: IEA electronic annotation

Genes annotated directly: acts upstream of or within, IEA (4):
- SFL1 (Sfl1p)
- NRG1 (Nrg1p)
- CZF1 (Zn(II)2Cys6 transcription factor CZRF1)
- CYR1 (adenylate cyclase)
